ZNF514 (zinc finger protein 514)
Homo sapiens, ChEA3 tissue library, innate immunity

Content: genes co-expressed with the factor in samples of this tissue

Co-expressed genes (300):
MTX3, ZNF25, KLHL9, ZNF334, ZFP14, ZNF558, SLC35E2A, MAST1, NSD3, WSB1, SPAST, PRKAA2, PLCH1, KLHDC2, NLGN1, ZFP30, LRRTM3, TTC3, SPECC1L, SNAPC3, ARL10, CTPS2, HACE1, TCAF1, DYNC1LI2,
AFDN, SCRN1, ARHGAP21, TRIM45, AKT3, QKI, DDHD2, STOX2, HLTF, MYEF2, FIGN, ZNF532, ZNF354C, ELAVL4, ZNF74, CLCC1, ZNF606, ARMCX4, ARHGEF9, PIP4K2B, GAB1, MSL1, TMTC2, ZSWIM5, IFT172,
FNBP1L, CASD1, KIF3A, SPIN1, VANGL2, MBOAT2, GSK3B, PCLO, MAGI1, SORBS1, CECR2, ATRX, WDR17, CASC3, MCC, OGA, FER, ANKRD50, PYGO1, BBS2, SHANK2, CACNG8, PPFIA4, DHX40, USP22,
SUN1, KAZN, SCN3A, RP11-382A20.3, PDE9A, SCRN3, ZNF711, SOX6, DCLK2, MCF2L, LRRC7, NINL, KIF21A, SOX9, GOLGA2P10, AKAP6, TRIM2, HMGN1, CTNND2, ELMOD1, PNMA2, MAP6, ABAT, PPFIA2, GRIA2,
WNT3, ST8SIA1, NTRK2, DCLK1, CEP290, EGLN1, NFIA, FAT3, FGF11, CADPS, MYH10, DZIP3, PPP1R9A, RUNX1T1, RUFY3, PCNX4, SMARCC2, GRIA3, CASTOR3P, LRP2, ZIC3, MIR9-1HG, AUTS2, ABI2, NBEA,
SOX11, RFX3, DLG5, ZNF608, KIF5A, NCBP2, TMEM178B, CELSR2, STK32A, ANK2, NOVA1, TMCC1, DCX, PAX3, ZNRF3, PJA2, NR3C2, KIF1B, SPTBN1, RP3-403A15.5, BICD1, DACH1, MYT1L, CRB2, LIMCH1,
RCN2, ARK2C, GREB1L, MPDZ, ADGRB3, ZIC1, SCHIP1, SEPTIN2, TENM3, MAGI3, RFX4, CSRNP3, NEO1, ERBB4, PTPRD, DENND2A, LRP4, RALGPS1, PAK3, UACA, ZFHX4, PTPN21, TRPC1, IDS, LRRC4C,
ROBO1, PDE3A, PCYT1B, TMEM106B, PEG3, AP2B1, FZD3, CNN3, GOLGA6L9, POU3F2, POU3F4, GPM6B, CHL1, CAMK2D, SCN3B, SOX4, DZIP1, MAPK10, NOS1AP, TENM1, KIAA1549L, ADGRL2, ASXL3, TMEFF1, B3GALNT1,
NUDT3, RCOR2, MAP2, KDM3A, NMNAT2, MORN4, SRGAP3, POU3F3, IRX2, ADCY1, PPP2R2B, RBFOX2, ROBO2, SDK1, TMEM132C, SLAIN1, CEP97, TP53BP1, KIF5C, IFT81, SCAMP1, OBSL1, TMEM47, LMX1B, BSN,
AGAP1, KIAA0408, LRATD1, SEMA6A, SYT11, GPC2, IFT38, CXADR, PFN2, RFTN2, PLXNA2, APP, ENAH, TMOD2, CREBZF, ST8SIA2, NAP1L1, FAXC, GLI3, PREX2, KIAA1549, FLRT3, CACNA2D1, ADCYAP1R1, ARHGAP35,
KLHL7, PARD3B, CLCN3, KLHDC8A, NOVA2, HNRNPDL, NCKAP1, SEPTIN3, RAB3C, GRIA4, APBA1, MN1, SNCAIP, CCDC112, PNMA8A, TSPAN6, SLC35F1, CLVS2, WNT7A, KLF7, IL17RD, GPRASP1, PLEKHG1, CDH2, FRRS1L,
CHST3, ELAPOR2, PDZRN3, ARFGEF3, PCDHB2, WNK3, MAP1B, ZIC4, CACHD1, PTK2, LIFR, ACBD5, PRR36, RAB6B, DDAH1, TTLL7, ARHGEF25, BOD1L1, FIBIN, PTPRF, PBX1, CASK, ZBTB18, BCL11B, BCL9
